Relations of Homo sapiens ZNF212 in curated interaction databases, through Pathway Commons

ZNF212 interacts with ADO (IntAct/BioGRID) [PMID 28514442, 33961781]; ATF3 (IntAct/BioGRID) [PMID 18255255]; ATF4 (IntAct/BioGRID) [PMID 18255255]; BYSL (IntAct/BioGRID) [PMID 32296183]; CALCB (BioGRID) [PMID 33961781]; CREB3L2 (IntAct/BioGRID) [PMID 18255255]; CSK (IntAct/BioGRID) [PMID 18255255]; DIS3 (IntAct/BioGRID) [PMID 28514442]; DPF2 (IntAct/BioGRID) [PMID 18255255]; DUSP6 (IntAct/BioGRID) [PMID 18255255]; EPDR1 (IntAct/BioGRID) [PMID 28514442, 33961781]; ERP44 (IntAct/BioGRID) [PMID 28514442, 33961781]; FAM161B (IntAct) [PMID 32296183]; FAM90A1 (IntAct/BioGRID) [PMID 25416956, 31515488, 32296183]; FHL2 (IntAct/BioGRID) [PMID 18255255]; FXR1 (IntAct/BioGRID) [PMID 21653829]; GAS8 (IntAct/BioGRID) [PMID 32296183]; GNB2 (BioGRID) [PMID 26264872]; GNL1 (IntAct/BioGRID) [PMID 18255255]; GYS1 (IntAct/BioGRID) [PMID 32296183]; HBP1 (IntAct/BioGRID) [PMID 18255255]; HNRNPH1 (BioGRID) [PMID 26760575]; KANK2 (IntAct/BioGRID) [PMID 32296183]; MFAP1 (IntAct) [PMID 32296183]; MLH1 (IntAct/BioGRID) [PMID 32296183].
ZNF212 interacts with NFKBIA (IntAct/BioGRID) [PMID 18255255]; NKX2-3 (IntAct/BioGRID) [PMID 18255255]; PPARGC1B (IntAct/BioGRID) [PMID 20211142]; PRKAA2 (IntAct/BioGRID) [PMID 32296183]; PTP4A1 (IntAct/BioGRID) [PMID 18255255]; RND1 (IntAct/BioGRID) [PMID 18255255]; SAP30BP (IntAct/BioGRID) [PMID 18255255]; SF3A3 (IntAct/BioGRID) [PMID 25416956, 31515488]; SMARCA2 (BioGRID) [PMID 31753913]; SUV39H2 (IntAct/BioGRID) [PMID 23455924]; ZBTB3 (BioGRID) [PMID 33961781]; ZNF282 (IntAct/BioGRID) [PMID 28514442, 33961781]; ZNF3 (IntAct/BioGRID) [PMID 18255255]; ZNF331 (IntAct/BioGRID) [PMID 18255255]; ZNF398 (IntAct/BioGRID) [PMID 28514442, 33961781]; ZNF408 (IntAct/BioGRID) [PMID 18255255]; ZNF746 (IntAct/BioGRID) [PMID 25315684, 28514442, 33961781]; ZNF767P (BioGRID) [PMID 33961781]; ZNF777 (IntAct/BioGRID) [PMID 28514442, 33961781]; ZNF783 (IntAct/BioGRID) [PMID 25416956, 32296183]; ZZZ3 (IntAct/BioGRID) [PMID 20211142].